Organism: Homo sapiens
Source: ChEA3 tissue library, brain
Content: genes co-expressed with the factor in samples of this tissue

Co-expressed genes (300):
AK4P4, RP11-44F14.4, CICP26, RP11-767C4.1, BDP1, CCDC144A, ZBTB26, ADAM32, FAM228B, FER, CCDC144BP, RPAP2, KIAA1328, MIPOL1, CICP5, NOPCHAP1, CCDC30, FSIP2, TMEM212, NEDD4, PLEKHA5, PEAK1, FAM241A, SULT1B1, ANKRD36BP2,
ZNF37A, ATP9B, FRK, BLOC1S6, FBXO15, TBC1D8B, ADAMTSL3, ASTN2, AP000769.1, KPNA5, GOLGB1, ANKRD36B, PCLO, CLN5, SFT2D2, DMD, ERC2, AHI1, RP11-536C10.3, KYNU, CCDC144CP, TMEM45A, XAF1, HYDIN2, HLA-DQA1,
SZT2, CPLANE1, ODF2L, CEP290, SOD2, ZNF292, WDPCP, ANKRD36, FAM153B, UNC80, SPTLC3, MAB21L3, DNAJC10, ABCA9, RP11-556G22.1, CCSER1, MYLK3, TTN, ROCK1, GOLGA8B, INTU, ANKRD20A1, EPB41L2, CCPG1, SNX18P3,
ANKRD36C, RP11-84C10.1, ANKRD12, SHISA9, COL24A1, CSMD1, ATXN3, CCDC88A, GOLGA8A, C4orf50, MAGI2, CFLAR, NEMF, ZNF471, SYNE1, GXYLT1P3, HTN1, VPS13C, ERICH3, RP5-926E3.1, UBE3A, CHD5, DLGAP2, GCC2, AC098826.5,
CHD6, R3HDM1, ANKRD26P3, AL596220.1, DPY19L2P1, MDN1, ANKRD20A5P, PNISR, FAM153A, SMG1, CYP46A1, ZSCAN30, SLC22A24, RYR2, PPFIA2, NRG3, NTRK3, GRIA2, LRP1B, MAN1A2, DRC11, RBM25, PGM5P2, CYSLTR1, ZBBX,
PCNT, CACNA1C, DMAC1P1, LRRC7, ADGRB3, GPS2P2, MORC4, CYP3A5, APC, ACOT11, ANKRD20A3P, KCNE4, TAOK3, PLCB1, MTND6P6, RP11-463M14.1, DZIP3, NPIPB5, TNIK, REL, SLC4A10, CMYA5, CTB-127M13.1, NFAT5, NAV3,
LUC7L3, RNPC3, ANKRD30B, CTD-2301A4.1, MTUS2, KCNB1, USP17L11, CACNG8, OR56B2, PIP, GHC-210E9.2, AC098592.7, KIF3A, ANKRD26, DST, PCMTD1P1, ZDHHC11B, RP11-959F10.6, USP17L24, USP17L25, USP17L26, MACF1, AC026369.1, CFAP69, CCDC125,
TRANK1, ARHGAP21, PAK3, CAMSAP2, IGKV2D-28, CICP14, MYCBP2, FMN1, FCRL5, RP11-10G15.4, USP17L2, CHD2, ROCK2, GRM7, NBEA, SRD5A1, ITSN2, AC130360.8, MCF2L2, ARHGAP15, SLC22A8, MFAP1P1, JAKMIP3, DPY19L2P2, FLRT2,
HOOK3, ANKRD18CP, SNX18P4, CLIP1, RP1-130L23.1, UBE2W, PUS7L, CFAP54, BTBD8, ZFC3H1, CACNA1B, ANKRD20A4P, REXO1L1P, GRIK2, CH17-472G23.4, CDH8, RP11-118G23.4, CYB5R4, AP000438.4, KALRN, HLA-V, RP11-216M21.1, KLRD1, FTO, KRTAP5-1,
ANKRD30BL, ABCC9, LMO7, ZNF37BP, ANKRD20A2P, FAM153CP, KCNMA1, MYORG, ZDBF2, DNAH6, TIGD1, PDE4DIP, IQCJ, SYCP2, PPP1R12A, RP11-47I22.4, SMG1P1, TLK2P1, RP4-673D20.6, YIPF7, IMPDH1P11, OSBPL9P4, ERVW-1, DYNC2I1, ZNF603P,
KIF21A, LST1, TSPYL2, ZMAT1, ZNF528, CIT, PCM1, CCDC91, N4BP2L2, RP13-36G14.3, RYR3, HOMER1, HERC1, RGPD6, CFAP46, TRAPPC3L, SAMD12, MRTFB, CNTN3, BRD10, B4GALNT2, JAKMIP1, TCAF2, MLIP, LRFN5,
SNX18P8, FBXW7, DOP1A, TFPI, STXBP5L, RIMS2, CTD-2146O16.1, VPS13A, IPO8, TMEM182, TNRC18P1, ANKS1B, LRRK1, RP11-266K4.1, RAD50, SERPINB4, TTC3, DENND3, TTC14, AP002962.1, CHD9, VPS13B, CSMD3, LOXHD1, SMARCA2

Transcription factor: DZIP1 (DAZ interacting zinc finger protein 1)
